Organism: Mus musculus
Source: RegNetwork

Targets (407):
Lratd2, Ccr7, Tspan18, Ddx19b, Psmd11, Hsph1, Neurod1, Rcbtb1, Slc26a6, Carnmt1, Abcb9, Crtam, Gprc5d, Stc1, Mageb4, Gabrb1, Papss1, Ihh, Osmr, Gtf2a1, Ebf2, Zscan12, Cep350, Ssr1, Rbpj,
Dock3, Tafa5, Odz1, Cltc, Krcc1, Pogz, Fbxo44, Lmbrd1, Zdhhc21, Zfp148, Peg10, Lcorl, Arfgef1, Sall3, Kcnc2, Ing3, Lman1, Hook1, Csf2rb2, Cdkn1b, Katnip, Ndc1, Igdcc4, Paip1, Zfp619,
Acsl1, Zfp655, Kif22, Ulk3, Nrxn1, Etaa1, Zfp354b, Ccnj, Stox2, Zfp512, Smarcc1, Cep128, Zbtb39, Hoxa7, Zfp606, Plaat1, Ilk, Atp6v1h, Hmga1, Wdr37, Col2a1, Cpd, Tnr, Tia1, Cpm,
Col5a2, Ppp1r16b, Slc35a4, Naa50, Rad23b, Rspo2, Pcyt1b, Otx1, Ccnd2, Tmem106b, Prtg, Sox11, Il1a, Trir, Pa2g4, BC017647, Hoxb6, Celf2, Ddx19a, Chl1, Zbtb26, Zmynd11, N28178, Lrig2, Gm11992,
Exoc5, Hmga2, Nxf1, Uhrf2, Map4k3, Rlim, Akr1e1, Apba1, Epha7, Zcchc13, BC020535, Zfp300, Nap1l1, Clk2, Thada, Dhrs13, Cog4, Acvr2a, Shisal2b, Ttll4, Mad2l2, Sptbn2, Nme4, Ncoa2, Tlnrd1,
Kcnab3, Hand1, Auh, Loricrin, Rprd2, Efemp1, Eps15, Dapk1, Chrd, Zbtb10, Slco2a1, Foxm1, Fgf14, Lrrc4b, Hoxb7, Rbm42, Tyrp1, Plekha1, Rnf5, Gltp, Usp32, Gga3, Dcdc2a, Ap3b1, Rpl12,
Sntg1, Hdac9, Rab6b, Nemf, C77370, Agfg1, Nras, Slc8a1, Arap3, Cd200r1, Mrtfb, Zfp385b, Erlin2, Mif4gd, Gde1, Sar1b, Plpp6, Cask, Adrb3, Cacnb4, Schip1, Dbpht2, Epc2, Cadm2, Stau1,
Pbx1, Cpa6, Per1, Ints6l, Igf2bp3, Ang, Erg, Rassf7, Gpr101, Ier2, Zfp710, Map3k1, Birc6, Pcdh19, Rbbp7, Col14a1, Dio2, Fas, Mecp2, Lrp4, Ccdc47, Aqp11, Uqcc2, Aqp4, Coa6,
Pacrgl, Ccne1, Zdhhc16, Clk4, Ntrk3, Trappc11, Kif9, Yod1, Riok3, Elf2, Cdv3, Virma, Krt71, Habp4, Eea1, 5430421N21Rik, Sec24d, Zfp182, Rp1, Cdyl, Nlrp4c, Epha4, Foxp2, Tnfrsf4, Phf20,
Dcaf15, Gpat3, Eya4, Rictor, Edn2, Wasl, Tcp11l2, Tjp1, Acer2, AU019823, Lin28b, 4930550C14Rik, Pdgfra, 1600012H06Rik, Stat2, Mga, Sdcbp, Robo2, Sfmbt1, Cyrib, Nrk, Prlr, Dnajc18, Slc35f4, Rcc2,
Syncrip, Hoxa5, Ppp6r2, Baz2a, Gpcpd1, AI837181, Uhmk1, Ranbp10, Dicer1, Col24a1, Rgs1, Hoxd8, Syt9, Arg2, Nemp1, Nr2c2, Dnm3, Tceal1, Ncs1, Col1a2, Ppp1r9a, Lin28a, Slc9a6, Amot, Snx2,
Dip2a, Snx16, Cimap1b, Btbd7, Kdm7a, Hoxb8, Hip1, Aim2, Rgl2, Taok1, Ncapd3, Hnrnpa3, Bcl11a, Vsnl1, Mief1, Frmd4b, Psrc1, Katnbl1, Hmga1b, Stam, Bach1, Fcgr2b, Rasgef1c, Tsc1, Aktip,
Lims1, Tmc2, Rbms3, Tsen34, Zfp462, Ezh2, Pbx3, Trerf1, Pex6, Plch2, C130073F10Rik, Efcab5, Lrrc58, Vps37a, Gpr156, Gas7, Kdm5a, Rassf3, Hlf, Adamts12, Abhd3, Hoxc8, Ltn1, Neb, Rdx,
Ctsj, Kif21b, Ctdnep1, Dmrtc2, Abcg1, Pth, Fnip1, Osgin2, Slc25a22, Nr6a1, AI846148, Phf6, Eda, Mapk10, Lonrf3, Msi2, Arid2, Sorcs1, Actl6a, Dpagt1, Limk2, Npy1r, Oprm1, Foxn1, P2ry10b,
Kcne5, Dmrt2, Rpgrip1l, Slc31a1, Rxfp2, Klhl29, Lrrc69, Dctn3, Zfp280d, Plscr4, Dpp4, Gcnt4, Casp3, Gabra2, Klhl13, Tnks2, Tgfbr3, Lyset, Bloc1s6, Gata6, Rbm26, Arl2, Cyp11a1, Sox12, Tgds,
Tox3, Ing5, Cnot1, Socs3, Klf8, Kmt5a, Col3a1, Serpina3c, Gm5431, Arhgap28, Trpc7, Ptprg, Tmod2, Atp8b4, Rpp14, Smad1, Igf2bp1, Smim45, Zmat4, Uap1, Calm1, Tspan12, Frmd5, Mgat4a, Larp4,
Poglut2, Rab11fip1, Krt79, Mak, Slc8a2, Ncdn, Map1b

Regulator: mmu-miR-196a-5p
